hemolytic anemia
Homo sapiens, Harmonizome dataset DISEASES Text-mining Gene-Disease Association Evidence Scores

A type of anemia caused by premature destruction of red blood cells (hemolysis). (Human Phenotype Ontology, HP_0001878)

Set type: disease
Association: gene-disease associations from automated text-mining of biomedical literature
Measurement: association by text-mining

Genes (486):
ST8SIA2, STX2, PIGA, STX1A, G6PD, PKLR, ADAMTS13, SEC23B, CYB5A, PKM, ANK1, HBB, HBE1, HBD, HBG2, CFH, SPTB, HP, CD55, HPR, CD59, SLC4A1, CD46, CYB5R3, SCN2A,
CFHR1, HBA1, HBA2, VWF, EPB41, GPI, NT5E, PGK1, RHAG, CFHR3, TPI1, SPTA1, KLF1, UROS, FTH1, FTL, EPB42, CDAN1, A4GALT, STX1B, CYB5R4, STOM, GSS, CYB5R5, CYB5R1,
CYB5R2, THBD, HK1, ITPA, GSR, DGKE, DECR1, TF, CD47, CFI, CD79A, PFKM, RHD, F3, C5, BCL11A, USE1, CFB, RHCE, TFRC, MAN2A1, F2, ALB, ADA, EPO,
C3, OPLAH, CYGB, CFHR4, AK1, DMTN, SAMHD1, HBS1L, ANK2, CP, NT5C3A, GPX5, PRPS2, GPX4, SERPINC1, HBG1, GPX1, ADD2, PRDX2, SHB, SEC23A, B3GALNT1, GYPA, TNF, NPRL3,
ALPP, ALPG, ALPL, C5AR1, CD34, ALDOA, KRT84, GATA1, GYPC, KIRREL3-AS3, HPX, HAMP, APEH, F8, CAT, HLA-C, PRPS1, CABIN1, CR1, UGT1A1, CXCL8, DNM2, CD58, SLC26A8, CDIN1,
F5, UGT1A6, TAF3, RNF112, GET1, MB, KCTD6, HFE, CFHR2, SEC24B, C8B, BLVRB, CRP, SLC26A7, GOT1, AK2, ACE, B3GALT4, FABP9, PRKAG1, CD4, LCAT, ACHE, SOD2, SLC11A2,
GAPDH, GOT2, CFHR5, KEL, PCMT1, ABCG8, POMC, SAA1, CD48, GYPE, ABCG5, RBMS2, HMOX1, ADD3, BLOC1S6, OSGEP, FCGR3A, SOX6, EIF3G, AHSP, ITPRID2, CELSR3, MMACHC, IL1B, FGB,
ANXA5, SUMF2, PROS1, ABO, CEACAM8, SELP, DHX36, CD52, APOH, DIABLO, PLG, VTI1B, CLPP, IFNA2, TAAR8, DNAH8, FLRT2, NDUFA5, GGT1, EPOR, IL6, DYRK3, PIGH, SACK1H, C2,
EMC10, MYB, ANXA7, TALDO1, AQP1, KIF20B, ICMT, ADD1, MUSTN1, FGFBP1, KIF5B, ADK, FYB1, CPOX, UGCG, SEMA7A, ALDOC, CCL2, PTGIR, MMP25, PIEZO1, ACKR1, GGT2P, MTHFR, FLOT2,
FBXO3, CDC27, PPBP, LSS, ITGA2B, PPP1R15B, SELE, SLC6A6, HDAC7, NMNAT3, PGP, GUSB, SIL1, RPIA, MARCHF8, B3GNT3, OTOA, AADAC, CSF3, LIN37, RHBDF1, AGBL4, ROMO1, MGAM, DPM2,
COIL, SEC13, KIR2DL3, NEU2, CFP, HBZ, ATR, MUC3A, HDAC9, SLC28A3, CTSC, ZC3HC1, PRKG1, PIGC, ALDOB, GH2, WIPF3, GSTA1, RHBG, SDHAF1, CATSPER2, HJV, ZNF274, SCARB2, AK7,
MGAT4C, CD40LG, MCFD2, HBQ1, PIGP, CD36, PLAT, COG8, IL3, GDF15, SLC35G5, BPGM, GGT6, PGAM2, PGBD1, B2M, CSNK2A2, UNK, ICAM1, GP9, PSMG3, GGTLC1, VCL, MTHFD1, THBS1,
EPB41L1, GSTA3, LCTL, GSTA2, CD5, GSTA4, LBR, TRIM46, CSNK2A1, JUN, GCLC, LCMT2, SCARB1, TCN2, PPP1R15A, PPP3R1, PIGM, PAPPA2, TSPO, ACIN1, GGT5, GGT7, NPR1, GUCY2C, SORD,
IGKV1D-42, KIF23, A1BG, SYCN, STRC, STRCP1, PATJ, CES2, SLC35A2, ASPN, OBSCN, DFFA, IER3, SLC4A3, LPIN2, ICAM4, B4GALT6, DNMT1, CIC, DOCK2, JAK3, LAMA5, CYP1A2, VPS13A, ETHE1,
CD37, PDE7B, ZC3H12D, C5AR2, KL, MAFF, OR3A1, TST, GBA2, RRM2B, TRPC6, CDIPT, VHL, PSMA2, TFR2, FOXG1, BATF2, F10, ALAD, RREB1, FKBP4, QPCT, CAST, KAT6A, SCAND1,
AICDA, ECI1, LMAN1, RBM23, HEPH, MAN1B1, PMM2, ANO1, MBD1, MVK, LIF, RPN2, SRSF1, BCAM, NPHS1, TNFRSF4, C3AR1, MTHFD1L, RBMS1, PIK3C2A, PPIG, CD44, SLC5A7, APCS, HUS1,
RPS3, CYS1, CYP2C19, SIX5, P4HB, ABCB6, PGAM1, PLA2G2A, CES1, RIPK4, ACP1, GPT, NCK1, HSPA1B, CUL3, PLA2R1, LAP3, ITGA2, SH3BP5, SMPD1, PAK2, SLC25A20, G6PC1, KLRK1, LONP1,
NAT1, KIR2DL2, CASD1, KNL1, HGD, CLDN2, CD22, CD163, CUBN, CDH11, CYP2E1, RARS1, IFNGR1, RFXANK, EPGN, HMGA2, HPN, HSPB1, TMPRSS13, PLA2G1B, CADM1, UMPS, KIR3DL1, ATP6AP1, MARS1,
GAS6, COG2, GP1BA, PLAU, ITCH, CELA2A, PHF12, PPAN, IL4R, PTAFR, IKBKB, ICAM3, AADACL3, PLAGL2, ENGASE, PLD1, NFIA, CTSA, FTCD, LCN2, UGT1A3, CHRM3, ESPN, NFKBIA, F12,
POLL, NTF4, CRLF1, SRI, PMS1, ST6GALNAC1, BTC, IGHV4-39, PAX7, AURKAIP1, WRAP73
